Gene set: Isobutyryl-CoA
Species: Homo sapiens
Database: Harmonizome dataset HMDB Metabolites of Enzymes
Description: A short-chain, methyl-branched fatty acyl-CoA that is the S-isobutyryl derivative of coenzyme A. (Chemical Entities of Biological Interest Ontology, CHEBI_15479)
Link: http://www.hmdb.ca/metabolites/HMDB01243
Set type: metabolite
Association: protein-metabolite associations by manual literature curation
Measurement: association by literature curation

Genes (101):
SLC27A5, ACSM2A, ACOX1, AGPAT1, GPAM, GPAT2, ACADVL, LPCAT4, ACSBG2, FABP3, PPARG, GPAT3, MECR, ACBD4, ACADSB, BRD1, ACBD6, DGAT2L6, ACAA1, GLYAT, ACSL6, GNPAT, SLC27A2, ACOT8, ACADM,
AGPAT4, HADHA, SLC27A1, AGPAT3, ACSL4, ACSM1, SOAT2, ACSBG1, ACBD5, SLC27A4, MOGAT2, ACOT4, ACSM6, MOGAT1, AGPAT5, ACSF3, PPARD, BAAT, ACAD10, ACSM4, ACSL5, SOAT1, BCKDHB, ACSL1, ACOT9,
FABP2, PECR, LPCAT3, HADHB, ACBD3, SLC27A3, GCDH, SCD, ACOT2, ACSL3, AWAT2, ACOX3, AWAT1, GPAT4, LIPC, ACAD9, ECI2, AGPAT2, ALDH6A1, ACOT1, ACOT7, ACAA2, LPCAT1, DGAT1, ACOX2,
DBI, ACADL, LCLAT1, BCKDHA, ACAD11, ACADS, GLYATL2, ACSF2, DBT, ACOXL, MOGAT3, IVD, ACSM2B, ACOT11, ACAD8, DGAT2, PPARA, AASDH, GLYATL1, FAR1, NUDT7, TRMO, ACSM3, ACSM5, ACBD7,
FAR2
